Disease: Pseudohypoaldosteronism, Type I, Autosomal Recessive
Species: Homo sapiens
Database: DisGeNET, all sources
UMLS: C1449843
Class: Disease or Syndrome

Score 0.3 or more (10):
SCNN1G, SCNN1A, SCNN1B, NR3C2, GNAS, STX16, KLHL3, WNK1, WNK4, GNAS-AS1
